GO term: macrophage colony-stimulating factor receptor binding
Species: Gallus gallus
Database: Gene Ontology annotations
Description: Binding to a macrophage colony-stimulating factor receptor.
Identifier: GO:0005157
Synonyms: M-CSF receptor binding; macrophage colony stimulating factor receptor binding
Parent terms: is a cytokine receptor binding
Aspect: molecular function
Evidence codes: IBA biological aspect of ancestor; IEA electronic annotation

Genes annotated directly (2):
- IL34 (interleukin 34): enables, IEA; IBA
- STAP1 (signal transducing adaptor family member 1): enables, IEA
